# Nephronophthisis-like Nephropathy 2

Organism: Homo sapiens
Source: Rat Genome Database disease ontology annotations
Evidence codes: IAGP association of genotype and phenotype

An autosomal recessive cystic kidney disease characterized by onset of progressive renal insufficiency in the first decades of life. Caused by homozygous mutation in the SLC41A1 gene on chromosome 1q32. (OMIM)

Genes annotated directly (1):
- SLC41A1 (solute carrier family 41 member 1): IAGP from ClinVar; IAGP from OMIM; IAGP from ClinVar PMID:25741868

Identifier: DOID:9006423
Synonyms: NPHPL2
Parent terms: is a nephronophthisis
